respiratory system disease
Drosophila melanogaster, Alliance of Genome Resources disease annotations

A disease of anatomical entity that located in the respiratory system which extends from the nasal sinuses to the diaphragm.

Identifier: DOID:1579
Synonyms: respiratory disease; respiratory system diseases
Parent terms: is a thoracic disease
Child terms with annotated genes: lower respiratory tract disease (794); respiratory allergy (200); asphyxia neonatorum (13); tracheal disease (16); influenza (16); Ciliary Motility Disorders (67); Respiratory Tract Fistula (11); Respiratory Tract Neoplasms (406); Respiration Disorders (116); Respiratory System Abnormalities (20); Respiratory Tract Infections (174); upper respiratory tract disease (178)
Further genes annotated only to more specific terms: 871
Evidence codes: IEA electronic annotation

Associated genes (29):
- Acer (Angiotensin-converting enzyme-related): implicated via orthology, IEA based on ACE (Hsa)
- Ance (Angiotensin converting enzyme): implicated via orthology, IEA based on ACE (Hsa)
- Ance-2 (Ance-2): implicated via orthology, IEA based on ACE (Hsa)
- Ance-3 (Ance-3): implicated via orthology, IEA based on ACE (Hsa)
- Ance-4 (Ance-4): implicated via orthology, IEA based on ACE (Hsa)
- Ance-5 (Ance-5): implicated via orthology, IEA based on ACE (Hsa)
- bbg (big bang): marker via orthology, IEA based on IL16 (Hsa)
- CG7497 (uncharacterized protein): implicated via orthology, IEA based on PTGER3 (Hsa)
- chb (chromosome bows): implicated via orthology, IEA based on CLASP1 (Hsa)
- cocoon (cocoon): implicated via orthology, IEA based on Tardbp (Rno)
- GATAd (GATAd): marker via orthology, IEA based on GATA1 (Hsa)
- Ho (Heme oxygenase): marker via orthology, IEA based on Hmox1 (Rno)
- Hr96 (Hormone receptor-like in 96): implicated via orthology, IEA based on VDR (Hsa)
- Jheh1 (Juvenile hormone epoxide hydrolase 1): implicated via orthology, IEA based on EPHX1 (Hsa)
- Jheh2 (Juvenile hormone epoxide hydrolase 2): implicated via orthology, IEA based on EPHX1 (Hsa)
- Jheh3 (Juvenile hormone epoxide hydrolase 3): implicated via orthology, IEA based on EPHX1 (Hsa)
- nan (nanchung): implicated via orthology, IEA based on Trpv1 (Rno)
- Nep1 (Neprilysin 1): implicated via orthology, IEA based on MME (Hsa)
- Nep2 (Neprilysin 2): implicated via orthology, IEA based on MME (Hsa)
- Nep4 (Neprilysin 4): implicated via orthology, IEA based on MME (Hsa)
- srp (serpent): marker via orthology, IEA based on GATA1 (Hsa)
- TBPH (TAR DNA-binding protein-43 homolog): implicated via orthology, IEA based on Tardbp (Rno)
- Tehao (tehao): marker via orthology, IEA based on TLR2 (Hsa)
- TkR86C (Tachykinin-like receptor at 86C): implicated via orthology, IEA based on TACR2 (Hsa)
- TkR99D (Tachykinin-like receptor at 99D): implicated via orthology, IEA based on TACR2 (Hsa)
- Tl (Toll): marker via orthology, IEA based on TLR2 (Hsa)
- Toll-9 (Toll-9): marker via orthology, IEA based on TLR2 (Hsa)
- Trhn (Tryptophan hydroxylase neuronal): implicated via orthology, IEA based on Tph2 (Rno)
- TrpA1 (Transient receptor potential cation channel A1): implicated via orthology, IEA based on Trpa1 (Rno)
